Phenotype: endo siRNA binding variant
Species: Caenorhabditis elegans
Database: WormBase phenotype annotations
Description: Animals exhibit variations in their selective interactions with small interfering RNA molecules compared to control.
Identifier: WBPhenotype:0001770
Parent terms: is a RNAi response variant

Genes whose perturbation gives this phenotype (1):
- mut-7 (Exonuclease mut-7): (allele) WBPaper00032049
